Congenital pyloric atresia
Homo sapiens, Human Phenotype Ontology gene annotations

Congenital atresia of the pylorus.

Identifier: HP:0004399
Parent terms: is a Abnormality of the pylorus

Genes with this phenotype in their diseases (3):
- ITGA6 (integrin subunit alpha 6): Junctional epidermolysis bullosa with pyloric atresia (ORPHA:79403, very frequent); epidermolysis bullosa, junctional 6, with pyloric atresia (OMIM:619817, 1/1); junctional epidermolysis bullosa with pyloric atresia (OMIM:226730, 1/1)
- ITGB4 (integrin subunit beta 4): Junctional epidermolysis bullosa with pyloric atresia (ORPHA:79403, very frequent); junctional epidermolysis bullosa with pyloric atresia (OMIM:226730, 1/1); Epidermolysis bullosa simplex with pyloric atresia (ORPHA:158684, frequent)
- PLEC (plectin): epidermolysis bullosa simplex 5C, with pyloric atresia (OMIM:612138, 3/3); junctional epidermolysis bullosa with pyloric atresia (OMIM:226730, 1/1); Epidermolysis bullosa simplex with pyloric atresia (ORPHA:158684, frequent)
